midbrain-hindbrain boundary development
Xenopus tropicalis, Gene Ontology annotations

The process whose specific outcome is the progression of the midbrain-hindbrain boundary over time, from its formation to the mature structure. The midbrain-hindbrain domain of the embryonic brain is comprised of the mesencephalic vesicle and the first rhombencephalic vesicle at early somitogenesis stages.

Identifier: GO:0030917
Synonyms: isthmic organizer development; isthmomesencephalic boundary development; isthmus development; MHB development; midbrain-hindbrain orgainizer development
Parent terms: is a animal gross anatomical part developmental process; part of brain development; part of rostrocaudal neural tube patterning
Aspect: biological process
Evidence codes: ISS sequence or structural similarity

Genes annotated directly (3):
- hes7 (hairy and enhancer of split 7, gene 1): acts upstream of or within, ISS
- irx1 (iroquois homeobox 1): acts upstream of or within, ISS
- nr6a1 (nuclear receptor subfamily 6 group A member 1): acts upstream of or within, ISS
